Set: RNA polymerase II CTD heptapeptide repeat kinase activity
Species: Homo sapiens
Database: Harmonizome dataset GO Molecular Function Annotations 2023
Description: Catalysis of the reaction: ATP + (DNA-directed RNA polymerase II) = ADP + phospho-(DNA-directed RNA polymerase II); phosphorylation occurs on residues in the carboxy-terminal domain (CTD) repeats. (Gene Ontology, GO_0008353)
Link: http://amigo.geneontology.org/amigo/term/GO:0008353
Set type: molecular function
Association: gene-molecular function associations from curated gene annotations
Measurement: association by literature curation

Genes (9):
BRD4, CCNK, CDK1, CDK12, CDK13, CDK7, CDK9, DYRK1A, MAPK1
